Organism: Mus musculus (genes given as human orthologs)
Source: ChEA3, literature ChIP-seq library
Content: genes bound by the factor in one published ChIP-seq study

Putative targets (1558):
TAGLN2, SH3KBP1, GPR180, TARS1, SPON2, BCAS3, PIGR, DCAF13, MYL6, ABCC1, ZC3H8, LIMS2, BAALC, ASB4, SELENOP, B3GAT2, RAP2B, BOLA1, H2BC11, LRRC1, GALK1, CABLES2, ZRANB1, PRCC, PTPRE,
SHCBP1, PPP1R21, TMEM11, DAB2, KTN1, MED24, RNF146, PSAP, GTF3C4, BAZ1B, IER2, ADM, PCMTD1, DUSP10, GRAMD1A, UBE2D3, SULF1, VAMP1, FTSJ1, SV2B, INO80B, SNX16, IFT56, ADH1A, PCDHGA6,
APCDD1, MYH2, INSR, DDX19A, SLC40A1, EBPL, OSBPL3, RAB11B, SNF8, TSEN2, NCAPD2, CFL2, ROBO2, XPO6, PER1, RAB5B, VRK1, GTF2H4, RXYLT1, PDE8A, RBMX, WNK1, PABPN1, SULT1A1, KCNJ2,
RAB15, PMVK, NR2E3, GALP, BZW2, AARS1, MUC6, TMEM44, AP2M1, ATPAF1, SHH, PDCL3, TNFRSF9, MYCN, COL4A2, DYNC1LI1, GSS, ARL2, ZMYND8, TRA2B, NAT10, A4GNT, OOSP1, WASF1, CD46,
RAN, NCLN, BSDC1, CLDN11, PACSIN2, NCK2, ANKRD39, MBP, JPT1, KCNK6, RCAN1, MRPL47, RTN4IP1, MARCKS, TIGD4, THRSP, RAB11FIP5, SLC9C1, TLR1, CDC42EP3, HOXD8, HDGF, PREPL, LMNB1, BRD1,
SEL1L, RANGAP1, MOBP, BNIP3, SKAP2, SSBP3, CDCA7, PLIN3, LAMC1, QRICH2, PCOLCE2, GLO1, RPUSD2, MAK16, MOB4, CLIC6, EI24, EIF3F, FGD3, IGF1, ERCC1, TPP2, ITGB3BP, KAT7, PIP5K1C,
DKKL1, IRAG1, NHERF2, MRPL1, ALKBH8, EHF, HES1, PDHB, BIRC2, LPP, FNBP4, TLK2, NOSIP, PTGDR2, BMPR1A, GTPBP6, ANKFY1, TMEM123, GCOM1, RYR2, BBX, LZTR1, CAVIN3, DNM1, AP1S1,
HEATR3, RPL41, SLC44A1, KNTC1, MKKS, RCN2, DAP, XPO7, SP8, CTSA, SREBF1, CC2D1B, ATP6V1B2, TSPAN9, CHKA, HRG, GNAS, SORD, ALG3, P4HA1, PLA2G12B, PIK3CB, EXOSC2, TWNK, PITX2,
HSP90AB1, ATL2, MRPS17, PCBP1, ELAVL2, SLC36A3, PMP22, CDK12, TSPYL2, TENT2, CAMLG, SCNN1G, MASTL, CALD1, TCEAL8, ANXA4, NUAK1, SERAC1, UBR2, PTPA, ZDHHC15, PIK3R3, PTH1R, FKBP4, GSK3B,
ADCY8, ATG10, TPX2, CCNI, RBPMS, CCR5, RAB20, CWC27, SNX4, CNNM2, PLIN2, KIF21A, ZBTB1, PRICKLE1, HM13, TEX264, AQP7, MAEA, SRRM1, PCMTD2, QARS, ACIN1, CKMT1A, FLRT2, ANAPC13,
ST3GAL1, TBC1D1, MRPS18C, NFE2L1, CAPRIN1, AKT1S1, ZYG11B, TMED8, LIN28A, ABCD3, AFG1L, SNAPC3, THBS1, FAT4, PPP1R3F, GATA6, BOC, CTPS1, RPS20, THYN1, MEIS1, DENND2C, STK25, GJA1, HBS1L,
LIFR, SDF4, MMD, ZCCHC8, HNRNPA2B1, ST3GAL6, PHC1, H4C8, SLC4A9, COLEC10, CASD1, ATPAF2, SLC7A5, APPBP2, SHOC2, TNS4, SLC9A6, CDHR1, TUBG1, SEC62, RABIF, CTSB, PRR14, INTU, ISL2,
BTG2, TRIM25, ANK1, CPEB3, MYD88, CUEDC2, IRF2, PRSS12, MESD, NFIA, ZBED3, PAICS, SDHC, TMEM70, VANGL1, MCM3, SF3B3, MMP13, ADH7, GPSM3, H2AC12, LZTS2, COX8A, DEPTOR, GANAB,
LSM3, HYCC1, HK2, CAMK1D, CHCHD3, RNF128, CP, ZC3H11A, VGLL1, CRADD, NEIL2, GCNT1, GOLGA4, MED31, AURKB, POLR2A, MAP2K3, NBR1, TMEM177, DENND2A, PTPRK, SF3B2, S100G, RTCA, FEN1,
ZFP91, GSTO1, G3BP2, KCNK13, MSX2, SNRPD2, YTHDF1, MITF, IMP4, PCDHB16, MTMR12, PPM1B, TOB2, SUMO1, KCTD11, NUDCD1, TFRC, CCR2, HS6ST1, RBBP5, TACC2, NT5M, TIMM9, SUPT5H, ERAL1,
ARRB2, BET1, CAPN6, ATP6V1F, SLC35B4, EGFLAM, PIK3C2A, GNL3L, TRIB1, HEATR1, F13B, CDK5RAP2, CCDC63, ISLR2, NRF1, ARNT, ADK, GDPD5, SPRED2, CAP1, OSTF1, PLEKHG1, CCNT2, MRPL40, CDKN2A,
ATG7, RTN2, SLCO5A1, RFFL, GLUD1, MELTF, ANKRD50, SELP, BTC, COPS5, HNRNPA1, NLGN1, ADAMTSL5, SNRPB2, WRNIP1, IGSF8, SRI, IGSF3, SPPL3, KRT13, MGST2, FRS2, ATP5PO, ZFHX3, SNAPC5,
PLA2G4A, DHCR7, RGL1, PPIL3, RABEPK, TPM4, SLC2A1, VIT, PCDHGA1, MAP4K4, E2F6, OSBPL1A, OGT, STRADB, BTN1A1, PTN, FTSJ3, NDUFA6, TTK, SMU1, KRT23, S100A1, SGMS1, RPL13A, RPL7,
SRC, ATE1, WDR1, RNF170, NDUFS1, HSD17B7, FEM1B, VPS50, FBXO36, ZC3HAV1, SLC24A3, MUC19, ZBTB24, HMG20A, TM9SF4, SPHK2, GOLPH3L, ZMPSTE24, STK16, IER5L, NELFA, EDNRA, YIF1A, MTMR7, ZC3H14,
SESN2, FHL2, GNAI3, PLAA, SH3PXD2B, SF3B1, B9D1, RPL37, TMEM154, RPL27A, PLEKHH3, PSEN2, STYK1, LRRC42, AMMECR1, UBA3, PLSCR1, TCF4, GNG12, CFL1, SLC20A1, SLC25A25, CCND2, TOP1, RHPN2,
TYW2, UTRN, SNRK, NSUN2, DNAJC5, SMAD4, NCAPH, CSTF2T, GGPS1, OGA, RAB7A, LAMA1, SON, ETV1, ALAD, CD300LG, RBMS2, TIMM22, GFPT2, RIBC1, SLA, AP2S1, NDUFS2, CASQ2, METTL3,
DCUN1D4, ZNHIT3, IP6K2, ASXL2, ZFAND6, EML3, USF1, SMARCAD1, UCK2, ZC3HC1, TMEM167A, ZFP90, DUS3L, NUDCD2, ROBO1, MAPK8, JUNB, KRTAP5-1, RAD23A, FRRS1, LRIG3, CENPL, PIGV, WDR3, POLR2I,
NFAT5, TNFSF18, ZBTB39, BUB1B, ZFYVE1, SLC38A12, CCT7, FOXA2, PRPF39, TBC1D24, NUF2, RGS4, MAN1A2, POLD3, HBP1, UOX, COPS6, MYNN, PELP1, NUDT12, GRAMD2B, RPS5, RPL31, NFATC2, SCAND1,
TRIM7, ORM1, PIGB, MSH6, SNX10, IGBP1, XRCC4, ITGB6, MRPL15, DRD3, NCAPD3, FLAD1, CCNT1, NME1, POLR2K, PLPP7, SLC8A1, GTF2A1, EFNA4, XKR4, MMP7, CTSF, SSR3, TXNDC11, ICE2,
EIF4B, EIF4E2, HNRNPL, LAMA4, UBL5, DST, NR1H5P, ADSS2, CDC6, TBC1D13, ALDH18A1, SAXO6, MRPL52, MRPL53, CLPTM1L, UAP1, ARID5B, FEM1A, PDLIM1, PKIG, RIN2, PLS3, HOXC9, MTMR9, MME,
MTTP, MTIF2, RPF2, UCHL3, PANK1, NDRG3, DCAF11, THAP2, LRPAP1, MTCH2, TTC14, PPP1R10, NPY1R, ACTL7B, CENPO, WDR74, OSR2, CSGALNACT2, IDUA, TBXAS1, LIPH, SLC34A2, CASKIN2, GIPC2, SNX5,
PHKA2, ZFYVE27, DEDD, LLGL1, BCCIP, TFPT, YLPM1, RPLP2, FARSA, TMEM116, MTF2, SMARCC2, CD47, PEX19, GARS1, TMED10, PYCR3, DDX1, SNX9, SRPK2, USP11, RIOX2, GIPC1, NDUFC1, PSMA3,
GPR143, TARDBP, VPS33A, SEMA4G, SRSF3, RFXAP, MEX3D, KDM3A, RSBN1, RAB1A, DDC, VPS37C, GPX3, FRZB, DHX57, SOX17, RASA2, KMT5A, NR2C2, SREK1, RAB17, SOX5, PPM1K, MMP20, PEX7,
GHRH, AGXT2, SEC23IP, PTOV1, HAX1, ATP7B, STRN3, SH3BP5L, PPM1A, RB1CC1, TNFRSF21, MRPS10, PLAT, TMEM60, LRRFIP1, REV3L, TIMELESS, HIP1R, NUDT2, CHGB, IFNK, TSSK6, SLMAP, SPOCK1, CNOT8,
KIF12, SEC24C, PES1, ICA1, ADAM19, RFC4, TCF12, LDOC1, ARFGAP1, MAEL, LEPR, NDUFS4, AGPAT4, TXNDC9, MINPP1, MYBL2, STAC2, ANKRD46, OBP2A, FRAT1, C12orf57, SLC38A2, EEF2, GPR21, SLC39A4,
SFPQ, RRM1, MTUS1, ACTG1, PTBP1, MBNL2, ZYX, H2BC21, FGFR2, FTHL17, PIGQ, RAD9B, FCRLA, ONECUT2, CTU1, SFSWAP, CACNG3, ASAH1, FLOT2, LSG1, TMEM160, NFKBIZ, PNRC1, HEMK2, PCDHGC5,
COX7B, TMSB10, UQCRH, RPSA, NOLC1, TBX19, ATP8A2, TLR4, ATP1B1, CTSL, KATNB1, H1-2, SP2, KDSR, RAB36, CDC20, MON2, ADPRHL1, ARRDC3, CSTF2, SLC31A1, B4GALT6, CABYR, CREB3L2, BLOC1S5,
UNK, AP2B1, NR5A2, AFF4, OIP5, FGF7, CEBPE, COL4A1, P2RX4, ESYT1, TMEM161B, SELENOK, SASH1, CKS1B, CRYGD, ABHD4, PPP2R1B, CDK2, SMYD2, SNW1, SPECC1, GLIPR1, IKBKB, TBC1D10B, HDAC5,
TCF21, RAB3IL1, SCAF4, AQP8, SP1, PORCN, NDUFA13, PGAM2, CST3, RPL38, PPP1R17, UPP1, ACADM, STN1, HSPA13, PDE6C, SCGB3A1, DMRT1, CLPB, TNKS, G6PC2, E2F3, PTMA, PMPCB, NASP,
UBXN2A, ARHGAP10, FBXL19, SIX6, RNF5, LIPG, MRPL10, P2RY13, PGR, ID4, CYB5D2, RPA2, PHOSPHO2, HACD2, NF1, UGCG, ATP5MK, TOR3A, IRX6, LNPEP, LEMD2, CXXC1, ACP1, PLSCR2, SOX3,
ARL8B, PPM1L, SCFD1, TSN, ENTPD3, CLCN3, BCL2L11, PHYH, H3C7, POGLUT2, MCAM, TACO1, RHOQ, PHF12, ARL4C, SLC12A9, KLHL25, EYA3, RAD51B, HASPIN, EEF1A1, PDPK1, COX7A2, COG3, RSPO2,
CLCN5, CHD6, ALPK3, AFG3L1P, CSTL1, SEC24B, ELF5, APLP2, NXPH1, ABCC4, CLDN12, SH3BP4, ANXA10, BMPER, ALS2, GADD45A, ANKRD28, HYAL2, DPAGT1, CNTNAP2, KARS1, SLC23A2, LAPTM4A, CTNNB1, ASAH2,
PRPS2, TRIM6, BRMS1, CIRBP, AARD, RELT, SALL4, UBE2G1, PIP4P1, RNF32, KLF6, KL, BMAL2, RARS1, RPS16, SIN3A, TESK2, PMEPA1, MYH9, ANO10, CCN1, EZH1, TM9SF3, DUSP12, EIF3E,
EDEM1, POLA2, BUB3, TRIM52, TEAD4, CHFR, NOL3, ECH1, H1-3, TMEM161A, CITED2, FOLR1, SMUG1, ACVR2A, ITPR3, B3GNT2, ELAVL4, DACT1, MBL2, SGF29, EFNB2, SLC37A3, PNPLA6, PTPRB, SMYD4,
ELOC, CHST9, SREBF2, OPLAH, RANBP10, GGA2, SLC36A4, SCAMP2, CASK, FBXO28, TMED2, CDC45, HAND1, SHMT1, MRPL2, RPF1, SIRT2, OVOL1, H3-3B, CCNA2, RCC1L, SIPA1, KTI12, ENC1, PLEKHA6,
PDK2, RPS11, RND1, RARB, PSMD1, FASTKD2, MYEF2, BAD, GATA3, MRPS14, LAIR1, KLHL2, TOR1AIP1, ZBTB20, SEMA6A, KLF7, PPP2R5B, MRPL35, FIP1L1, TPCN2, USP9X, PRPS1, TLNRD1, WARS1, SSTR4,
LPAR6, PPIA, ZFAT, PCDHB17P, TM4SF20, CELSR3, FTH1, ACP2, TFB1M, C9, FBXO15, CTDSPL, KIF2A, STARD13, PPP6R3, CARHSP1, PPP1R7, CARF, FKBP8, POU2F3, GPX2, CXCL5, EPHB4, ZSWIM1, BTF3L4,
CCNK, POFUT2, NDUFS7, TMEM81, BAIAP2L1, TOP3A, WWC2, PHYHIPL, PTPN14, ITPRID2, RPL10, SOSTDC1, ODC1, SMARCA2, EBAG9, ECT2, TMEM101, CLTC, THUMPD1, TRDMT1, TRAPPC3, P4HA2, PPP6C, IDH1, TLE1,
DERL1, SYT3, RABGGTB, BRMS1L, OSGEPL1, MARCHF10, CMKLR1, B4GALNT3, NUP160, SYNCRIP, MAT2A, PER2, METTL16, SMOC1, KDM2B, SOX6, ARHGAP12, TAF7L, MED25, SBDS, CNN3, EDA, DYNLRB1, PRKAB1, GPSM2,
IGSF11, STX6, H2BP2, CLN3, BYSL, PURA, CISH, EPHA4, MAP3K2, POU4F3, SLC25A4, CSNK1G2, SMG7, RAB27A, BACE2, TBC1D19, ZFHX2, KIF1B, TPRA1, MTPAP, PRRG4, FKBP1A, H4C11, ARAP3, ANK3,
CYTH2, PTK2, IRGC, FHAD1, SMAD2, VIPR2, GATA4, FUCA1, ACOT7, TRPA1, VKORC1L1, ID1, EP300, GPC6, NCOA1, SART3, ETS1, HEXIM1, GSTA4, GAB2, EGF, FNTB, SLC25A3, LGI1, TRPM2,
ASNSD1, VCPIP1, ADGRL4, SLC25A51, NUCKS1, PDGFRA, INCENP, TOR1A, SGK1, FOS, MRPL11, GMPPA, PTGES3, GTF2A2, CCT6B, ACTN1, DCAF12, PEG3, MXD1, DIMT1, MCHR1, COMMD10, RAB21, CRYZL1, SLC2A4,
MSGN1, NUDCD3, ADAM9, PMM2, IL6, CLRN1, SLC38A1, H2BC14, COX4I1, GALNT3, SP5, NPM2, PAK2, MAP1LC3B, MASP1, GAB1, MRPL34, SPESP1, MAP2K5, ASPH, SUCLG2, LCORL, POLG, SUV39H1, NTN1,
MORF4L1, NEFL, TMEM33, MKLN1, TMPRSS2, LYRM1, OVGP1, PLPP3, PPIL4, SAMHD1, PARP16, GALNT11, NRP1, SLC38A4, DCUN1D1, RRS1, SNRNP70, APP, CCDC124, DNMBP, PCDHGC4, GGNBP2, FYN, MED6, RBM4,
CLEC4D, TEAD1, ARHGAP11A, HGD, TMX2, ASB17, TRMT10B, HCFC1, TMED4, PIGC, NUP35, RAB24, VPS26C, EIF1, SLC25A17, PRDM1, RAD54L, BCAR1, RAI14, GCNT2, HSPA9, DHX38, SENP3, ARG1, TC2N,
CLNK, YTHDF3, SMPD4, CDA, IFNAR1, NRP2, GTPBP3, SLC39A10, PTP4A2, RBM4B, ING4, CLCN2, HEY2, FBXL13, FLCN, EEA1, SEC23B, YWHAZ, APTX, WIPI2, SMYD3, KCNN2, BRWD1, ZBTB44, BBS5,
GABPB2, GCM1, PRP4K, NR1I2, AHSA1, NUP88, CDH15, OPA3, ZKSCAN1, SOX13, SINHCAF, DDAH1, SDAD1, GLIPR1L2, NCAPH2, USP43, SQLE, NMT1, HNRNPUL1, PTK6, CDKN1B, SERINC5, PDCD1LG2, PSMC4, ING3,
GPRC5C, CYB5R4, PAFAH2, GNPNAT1, ERH, MIX23, EPC1, CCDC50, RAB10, IRF2BP1, IFITM2, GDI1, SAP18, KLRC1, DAPK1, MSH4, EIF3B, AGFG1, SLC29A2, H2AC8, FRYL, OGN, NFKBIA, SH3TC2, COTL1,
SNX6, AP1S3, CLPS, STIL, RLIM, PPIP5K2, ACOX1, TCEAL9, FOXO3, UFC1, ETFDH, HERC4, RPL3, TIPRL, AFTPH, TPGS1, RNASE6, CTF1, TBL1XR1, USP5, INTS2, DDX3X, TBCE, GTPBP10, PRKCSH,
PLCG1, FCHO2, DEPDC1, IRS1, DYNC2I2, HNRNPF, KIFC3, DPYD, BAG2, ATOX1, SAMM50, SLC30A10, AHCTF1, DNASE1, ST7, SENP7, MSRB3, PNRC2, PDIA4, EMB, DNAJA2, NTF3, FANCL, PSMD8, SPAG7,
MARCKSL1, BRF1, ERCC4, RAI1, LEAP2, LDHAL6B, GCSAM, ENPP2, ACOT9, UBB, SLC4A1AP, PRPF18, LDB1, RPS26, RPL23A, ALG12, PDPN, TEX2, UBXN4, ATF7IP, GSK3A, EMG1, ZBTB37, COX18, PMCH,
ADD3, KMT2B, TMEM131, SEC11C, UTF1, PDZD7, ENO1, USP46, SUGP1, WRN, PLD5, LY96, METTL4, SIPA1L1, BTN2A2, PPME1, WDFY2, FKBP7, RABEP1, ABCC5, RUFY2, VPS36, RNF103, UMPS, GALC,
RPS27, CAPN7, MDGA2, ATP5MC2, PSMB5, TSNAX, COQ3, CSRP1, CLIC1, H2BC26, BCAT2, LFNG, NEK7, EIF4H, WIZ, NEMF, HUWE1, VAV3, SESN3, ATXN7L1, ACTR1B, HDLBP, STRA6, OSGIN2, RNASE4,
LARP7, CRH, EIF4A1, GLG1, ADAMTS10, RUFY3, ZBTB16, RRM2, SLC39A14, KDM5C, BANP, KIF23, NOSTRIN, PSMB3, TGFBR3, BAIAP2, NAB1, PGS1, CUL4B, ALOXE3, ATP6V0D1, FLRT3, RAB30, COL27A1, SLC68A1,
PPP1R16B, PPL, CLPTM1, MSRA, WDR75, CALM1, ATP5IF1, TEX12, RPS25, MOB1A, SOD1, SMARCAL1, KLB, POLE4, CCAR1, MYL3, MSH2, NEK8, SNN, SLC16A9, NSMAF, HDAC6, STOML2, TOMM40, AGFG2,
CHRNA5, EDN1, SNX18, LHFPL2, H4C1, ZCWPW1, AKAP6, ZSCAN2, GGA1, BHLHE22, SIL1, RBBP7, TEK, RBM28, CCN2, MNT, XYLT2, C3AR1, WSB1, PLEKHF2, POFUT3, BCL2L1, USP38, PGA5, L3MBTL3,
ARSI, SRBD1, MED4, SIX1, RPS3, CPEB4, KLF3, PPBP, KPNA3, VIM, LEPROT, MYO1B, NME7, ZCCHC9, ANXA1, SERPINH1, ANAPC1, SLC16A13, MAP2K4, SLC1A3, SPDEF, MYH4, ZFP28, TOMM40L, GJC1,
NDFIP1, ETF1, RPL7L1, ING1, PHLDB2, YJU2B, TLR3, GRIA4

Experiment (factor, PMID, method, cell type, species): SOX17 20123909 CHIPSEQ XEN MOUSE
